Organism: Nakaseomyces glabratus CBS 138
Source: Gene Ontology annotations
Aspect: biological process
Evidence codes: IEA electronic annotation

Genes annotated directly (1):
- CAGL0L08052g: acts upstream of or within, IEA

GO term: pantothenate import across plasma membrane
The directed movement of pantothenate from outside of a cell, across the plasma membrane and into the cytosol.
Identifier: GO:0098717
Synonyms: pantothenate import into cell
Parent terms: is a pantothenate transmembrane transport; is a import across plasma membrane
